Cell type: Dendritic cells, Marrow
Species: Mus musculus
Database: singleCellBase
Papers: The bone marrow microenvironment of pre-B acute lymphoblastic leukemia at single-cell resolution
Tissue: Marrow

Markers, PMID 33154494 (3):
Ccr9 Siglech Tcf4
